# Trachea-connective tissue cell

Organism: Homo sapiens
Source: Harmonizome dataset Tabula Sapiens Gene-Cell Associations
Set type: cell type
Association: gene-cell type associations by differential expression of gene across cell types
Measurement: gene expression by RNA-seq

connective tissue cell from trachea associated with CL_0002320 (Tabula Sapiens)

Genes (100):
F2RL2, COL6A5, TBX4, FOXF2, PENK, SLITRK3, NOTUM, NKD2, TSPAN11, PDZRN4, PI15, C3, LHCGR, PAPPA, A2M, COL13A1, FAT4, GPSM2, F2R, CRABP1, ISM1, SPON1, TNXB, FZD1, IGFBP6,
HMCN1, FSTL1, C1QTNF7, LTBP4, C1S, NR2F1, ABCA6, C1R, NTN1, PCOLCE, MFAP4, C1RL, GALNT10, ASPN, PLEKHH2, IGFBP4, COL5A2, TSSK3, IL24, ABI3BP, CFH, PLA2G2A, FBN1, ITGBL1, ABL1,
SEMA3C, ADGRD1, GAS1, CRISPLD2, MT2A, CST3, SSC5D, MT1M, ABCA10, NKX6-1, SERPING1, PTGDS, CTSK, NKD1, LRRN4CL, FOXL1, CYBRD1, MMP2, FGF14, LOX, SULF1, PTGIS, TGFBR3, IL15RA, CCDC80,
LSAMP, MT1X, TIMP2, TCF21, NNMT, COL3A1, IL1R1, ENTPD1, H6PD, S1PR2, GPX3, TMEM255A, IFITM3, COL6A2, VASH2, RBMS3, PIEZO2, FBLN1, ADAMTS5, ADAMTSL4, CC2D2B, RECK, SERPINF1, FOXF1, SHC3
